# mianserin resistant

Organism: Caenorhabditis elegans
Source: WormBase phenotype annotations

Animals fail to respond to the concentration of mianserin that elicits a response in control animals. Alternatively, animals require increased concentration or longer exposure to this compound to elicit the response compared to control animals.

Genes whose perturbation gives this phenotype (13):
- ser-4 (G-protein coupled receptors family 1 profile domain-containing protein): (allele) WBPaper00031241
- R13H8.6: (allele) WBPaper00031241
- mod-5 (Transporter): (allele) WBPaper00031241
- ser-3 (G-protein coupled receptors family 1 profile domain-containing protein): (allele) WBPaper00031241
- clk-1 (NADPH-dependent 3-demethoxyubiquinone 3-hydroxylase, mitochondrial): (allele) WBPaper00031241
- daf-2 (Insulin-like receptor subunit beta;Protein kinase domain-containing protein;receptor protein-tyrosine kinase): (allele) WBPaper00031241
- teg-4 (Splicing factor 3B subunit 3): (allele) WBPaper00031241
- ZK1290.18 (ncRNA): (allele) WBPaper00031241
- daf-16 (Forkhead box protein O): (allele) WBPaper00031241
- R13H8.5 (ncRNA): (allele) WBPaper00031241
- tph-1 (Biopterin-dependent aromatic amino acid hydroxylase family profile domain-containing protein): (allele) WBPaper00031241
- eat-2 (Neuronal acetylcholine receptor subunit eat-2): (allele) WBPaper00031241
- R13H8.3 (ncRNA): (allele) WBPaper00031241

Identifier: WBPhenotype:0001604
Parent terms: is a chemical resistant; is a biogenic amine receptor antagonist resistant
